Organism: Homo sapiens
Source: GenCC gene-disease validity submissions

Genes (1):
- KRT16 (keratin 16): moderate (autosomal dominant, Ambry Genetics); strong (autosomal dominant, Genomics England PanelApp); strong (autosomal dominant, PanelApp Australia) PMID:8595410 PMID:10839714

Disease: palmoplantar keratoderma, nonepidermolytic, focal 1
Identifier: MONDO:0013073
